microRNA: hsa-miR-129-2-3p
Species: Homo sapiens
Database: DIANA-TarBase v9

Targets supported by Chimeric fragments, HITS-CLIP (1):
CNOT9

Targets supported by HITS-CLIP (520):
AXL, FAM219B, DYNC1H1, HIBADH, TRIM11, RGS4, PCLO, MSMO1, CCNY, DCAF10, CHD1, GPATCH2L, COL1A2, ENSG00000198211, ASH1L, MMP16, ALG13, SEZ6L2, NDFIP1, FASTKD1, TXNDC5, POLR2F, TMEM101, PKP4, TRRAP,
ENSG00000288550, MADD, GRM5, SHISA6, FAM169A, TCTN2, CREB1, AARS1, CD109, SF1, SLITRK3, GRSF1, SRGAP2, AKAP11, TRPM7, ELAC2, MAGEE1, TRAK1, NOL4, RYR2, NMT1, DTD2, KDM5A, AGPAT3, AGPAT1,
CCNJ, ZFX, CLTC, ZNF711, CDK12, GLRX, ING1, DOP1A, TPP2, AGTPBP1, SCD5, CAMLG, RBM18, APLP1, RAB5A, PSMD3, EXOC6, YTHDF3, SLC39A11, NDUFS1, PGPEP1, FAM222B, NHLRC2, NR2E1, SIK2,
ARHGAP32, KAT6A, SORBS1, FBXO44, RPN2, ATP1A3, TMX2-CTNND1, XPO7, RTCB, DYNLL2, ATP6V1B2, MAP1A, TOB2, MLLT1, RSF1, CELF1, FMNL2, RPS6KB1, ABCD2, SLC6A1, HIVEP3, KMT2D, SUPT5H, NFAT5, LAMB1,
TTC4, PTEN, APPBP2, PPP1R2, SNX19, HYCC2, ZNF644, ZNF462, LASP1, GTF2IRD1, GRM8, LTBP1, CTNNB1, DNM1, PPP3CA, TMF1, MDM2, SVEP1, SASH1, ANKRD34B, PRP4K, DNAJA4, SLF2, CDKL5, YOD1,
CELF5, PNISR, ENSG00000285130, ARRDC3, HADHA, CRELD1, SPON1, VSTM2L, IDH1, CNPPD1, UBR2, STK24, ARVCF, ASH2L, GAD1, ATG2B, RORA, ABCA2, NCOA5, SOCS7, CDON, LRRTM3, SSX2IP, WDR6, SSRP1,
MAP4K4, INPP4A, TBCD, ADCY6, TANC2, AFDN, GUF1, PAPSS2, EXOC2, AFF2, H2BC6, PPP1R12B, MPZL1, ZNF655, TMEM50A, ACTR6, EIF2B3, KIAA1586, SLC9A8, SLC24A2, TTC3, NALCN, RNF44, ABTB2, CDC37,
RNF175, MYH11, RAB39B, DEXI, CARS1, ADGRB3, ORC3, CUL3, MZT1, FEM1C, ABLIM3, EEF1E1-BLOC1S5, GABARAPL1, AHCYL1, KPNA1, ARHGAP5, FLT1, DHCR24, SRSF7, ZNF609, VPS36, CELSR2, BRINP1, PIP5K1C, ARHGAP35,
PIP5K1B, SLC25A46, AGAP2, NALF1, VPS13D, MAP7, POLRMT, SNX3, TRAPPC9, BTBD1, POLR2C, INF2, NAA35, PPFIA1, ATP8A1, ZNF239, ATXN7, SERP1, SNRNP200, LRPPRC, KCND3, PLEC, PPP1R9A, WDR3, HS2ST1,
RRM2B, TNR, RNF213, ZDHHC17, OTUB1, RUFY3, FMN2, MROH7-TTC4, ATP6V1G2-DDX39B, FGFR2, DGCR6, B4GALT5, CTNND1, FAM117B, KAT5, GNAQ, ATXN7L3B, CCT4, LARP6, GNB1, CHRM3, E4F1, RXRB, ZNF48, CNOT7,
PHLDA3, GRIN2B, ENSG00000282218, PRRG1, H2BC5, CSTF2T, ENSG00000258653, SCHIP1, BASP1, PBRM1, RBM4, MTREX, FUBP3, SPEN, FASN, JAG1, MLLT6, ADGRL4, BLOC1S5-TXNDC5, SPTBN1, PDCL3, RAPGEF4, SCN9A, MBNL2, ST8SIA3,
ZNF664, LIPE, TMEFF1, ADCY3, GRIA3, ATP1A2, PTPRM, RAP1B, RC3H2, NISCH, FHIP1B, PLAGL2, ANGPTL2, PIK3R4, DDX17, BICD1, CBLL1, TTYH1, WDR26, EIF4E2, MACF1, TNKS2, RAB11FIP2, ENSG00000290230, ACER3,
SYNE2, KDM2A, USP25, UNC80, STAT3, HNRNPK, TRIM59-IFT80, DYNC2H1, UBE3C, TNFRSF21, KMT5C, KAT14, USP3, TRMT5, PLS3, PPP3CB, ENSG00000284776, MAPRE2, ENSG00000261459, PKIA, GRB2, ZC3H7B, RBM5, KIFAP3, PRDM2,
CSRNP3, ARHGAP11A-SCG5, FUBP1, BCKDK, GSPT1, ZBTB20, SEC24D, DNMT3A, HUWE1, EPG5, ETNK1, ZBTB41, HOMER1, CHST10, TLE4, NCOA4, DTD1, PLA2G15, PRKG1, MXD4, NELL2, CHD9, WNK1, OVCA2, ANKAR,
GRB10, TIMM17B, STUM, RBM14-RBM4, CTTNBP2, VARS2, SENP6, HTATSF1, DHX15, ANO8, UBA1, ZNF410, NPAT, ZDHHC20, PURA, CYLD, COPA, RPS10-NUDT3, RAB3C, DCX, DENND5B, DGCR2, UBR3, ZNF292, PAK4,
SYNRG, AGPAT4, ZNF285, KIDINS220, DICER1, NAMPT, XRCC6, SLIT2, ENSG00000285505, FAM168A, ZNF704, AAK1, TAF2, LMBR1L, FOXP2, BIRC6, NOVA1, PTN, RASAL2, CSMD2, GARNL3, CYB5R1, TRPC1, EFNA5, SLC7A8,
NEUROD6, CAMK2B, VSTM2A, MEMO1, SESTD1, HLA-DRB1, PEX5, CCDC88A, KIF5A, HSPH1, MSANTD3-TMEFF1, FBXW7, ZNF189, STARD4, EIF5B, PLXNA2, ZSWIM8, SIPA1L1, COQ4, AKAP9, GPAA1, TNKS, SPATA2, ASXL3, HECA,
BLOC1S5, MARCHF6, LARP1, LIMCH1, MAFG, DMXL2, PPP1R14C, STXBP5, LCORL, ZNF407, ERGIC3, ZNF747, ATP6V1G1, PRRC2B, ADAMTSL2, H2BC21, DORIP1, TNPO1, NR6A1, H2BC4, MRPS15, DDX3X, SUPT16H, MAP2, PRMT5,
MSL1, ELAPOR2, DPH1, NDRG3, EPHA7, PCNP, SYNGR2, TPR, STAMBPL1, ZNF565, CYB5R3, IDE, SLC43A2, DYRK2, NR2F1, PTPN4, SIK1, SPTAN1, PIKFYVE, SBNO1, MED10, YEATS2, PIGO, ADNP, C6orf62,
NOP9, SRGAP1, TPD52L2, CHCHD10, CAMTA1, KLHL12, MKNK2, PRKCSH, PUS7, LINGO2, SRPK2, GOLGA2, LRP1, CNOT1, H2BC18, PIEZO1, CNTNAP1, ARGLU1, FN1, SRSF5, KAT6B, DST, PARN, IQCJ-SCHIP1, FBXL17,
NCOA1, C2CD3, PLXNA4, IGFBP5, MYO1B, SLC20A1, NCAM1, GTF3C1, HNRNPL, DOCK3, TAMALIN, CXXC5, TIMP1, DDX5, CLASP1, DNAAF9, FBXO30, TNRC6B, TM9SF2, DDX39B

Targets supported by HITS-CLIP, Luciferase Reporter Assay, Microarrays, Western Blot (1):
- SOX4 (SRY-box transcription factor 4)

Targets supported by HITS-CLIP, Microarrays (91):
SH3PXD2A, PCYOX1, MBOAT2, MRPL52, SHC3, MFAP3L, TSPYL4, ECM1, SH3BP5, LRP12, KIAA0232, NPTN, DOK4, GPC1, KPNA4, MAP4, NNT, HNRNPR, AGT, CNTFR, AMFR, NFIA, FBN1, UFL1, GPR137C,
SRPRA, CD59, TUBB, SYNE1, ERLIN2, ENAH, SCG5, RBM12, TMEM59L, CPD, ACLY, UBL4A, ATRNL1, AKAP12, CCT6A, SMIM14, CSRP1, TCAF1, WNT5A, EDIL3, NUDT3, STK39, CEMIP, PDZD4, DDX6,
PANK3, CMTM4, ATP11B, CHCHD2, LMO4, UBE2T, KIF5B, MATN3, DNMT3B, PDRG1, ANKRD52, CALD1, PARVA, ZNF518B, TPM4, ANLN, RALY, NCK2, BACE1, CRY1, HMGCS1, MAN2A1, CSPG4, PREP, BMPR2,
RABGAP1L, STT3B, VAT1, KALRN, JUP, HNRNPUL1, BAG3, GOT1, ZNF280B, PLP1, COL4A1, FRMD4A, DGKI, GNPTAB, CRACD, TRIO

Targets supported by HITS-CLIP, Microarrays, PAR-CLIP (5):
HNRNPA3, PPP6C, TLCD5, WEE1, YARS1

Targets supported by HITS-CLIP, PAR-CLIP (4):
EIF4G2, MAP1B, SETD5, SLC25A33

Targets supported by Luciferase Reporter Assay, Microarrays (1):
- MAP3K7 (mitogen-activated protein kinase kinase kinase 7)

Targets supported by Microarrays (1838):
INHBE, MAGT1, FBXO43, VCF2, PPIP5K2, TTL, PCDHB6, C5orf34, CLEC4G, PLK4, STRBP, PCDHB7, FDPS, ZNF428, DIPK1A, P2RX3, AHNAK, DEPDC1, CATSPERD, EDN1, RAP1GDS1, TUBA1C, INSIG1, NUDT1, SLC25A6,
MELK, PDZRN3, CHP1, BZW1, CCND2, FAM114A2, CACYBP, RALBP1, RHEB, NYAP2, RNF7, RAD54L, PTGR2, EMD, COL4A4, CDKN2B, LAYN, UBE2A, TCERG1L, RO60, MCM5, SORT1, PHACTR2, MEP1A, NCAPD2,
AMOTL2, ZCCHC18, SLC28A3, ALS2, NIN, TRAPPC2, KRT3, TOMM22, FLNC, FGF5, ESD, PLK2, VWA8, RMI2, PPY, ABHD2, KRCC1, TBC1D31, FPR3, DAPK3, CNN3, EZR, FAM89B, ATF7IP2, RPS23,
POLE2, TMEM141, SKA3, PARPBP, TMEM160, MC5R, RFC5, STK38, NUPR1, PTGIS, ZBTB46, TRIP13, GINS1, SKA2, C1orf198, SCARA3, GNAS, TMTC4, LRP6, EGR4, EPPK1, SLC25A5, PXMP2, CSDE1, CCDC6,
KCNS1, FAM110D, HAUS7, KCNU1, SHISAL1, PAK1IP1, GTSE1, KCNG1, SLC7A5, IL17RD, KLHL5, FAM111B, GRPR, VGLL3, KLF13, ARHGDIB, PODXL, PSMC3IP, NKAIN4, BOK, SAMD11, RNF11, ANKRD40, HMMR, DCP2,
TRHDE, ICAM3, MAFK, UACA, NUP210, F3, TAGLN, TMEM237, LMO7, MOB1B, ATP9A, MT1X, MXRA7, PTMA, DUT, FAM171A1, LACTB, RPS21, ZNF366, MTMR6, SYAP1, SMCO4, SNX24, TMEM106C, TUBA4A,
MAP7D2, KCTD20, UCP2, FBXO25, PEBP1, FNDC1, LMNB1, SPATA31F1, MED14, ENTPD3, LMNB2, NLGN1, MRPS16, DSP, LECT2, TNFRSF12A, TNFRSF10D, TBC1D2, MINDY2, CD160, COXFA4, TP53INP1, DNM3, NXPE3, DAD1,
LIMK2, CAP2, BAIAP2L1, UNC79, ACOT9, PCDHB5, BCL2, LSM5, CASTOR2, WDR1, ECM2, PTTG1, H2AZ2, MUS81, CCL2, LDB3, MTFR2, RPL11, FNDC5, ITGAE, SMAD7, NT5DC2, ERCC2, AP1M2, LRRC3,
KRT16, PABPC4L, ZNF85, IMPDH2, FHL2, APOOL, ICA1L, SGO1, EVL, EIF3A, CENPH, FRMD6, ARMH4, BANF1, MT1HL1, CHAC1, ARHGDIG, IREB2, NUDT16, TSN, INCENP, NTAN1, DCN, UBE2F, TFDP1,
TRIM65, C21orf58, DTYMK, RBMS3, SHD, GALNT11, ERV3-1, CRLF1, KIF20B, RRM1, ANKRD1, TOMM20, CREB5, TCF19, FSTL3, RPL15, CCNG1, G2E3, RHOA, PDZD11, HDDC2, MFAP2, PIF1, NDC80, CIRBP,
EZHIP, ARNT2, R3HDML, CENPU, GNL3L, FBN3, KPNA2, LRRC32, H6PD, SLC25A15, VCAN, L3HYPDH, TNNI1, DCLRE1B, NCBP1, FBXO32, TGFBR1, PPP1R13L, AUNIP, TPCN1, MEIS3, ESCO2, CACNB1, DSCC1, LIAT1,
AKAP5, CAP1, CCN2, C11orf71, FLNB, MEST, SUN2, POLR1F, CNFN, ALDH4A1, SMIM19, SPCS3, ARPC4, UQCRQ, SC5D, HASPIN, MYL9, TLE2, LYZ, DOP1B, CDK1, OR51B6, BRCA1, HEG1, PLPPR3,
SLC30A3, ZNF627, KIAA0930, PCLAF, SETMAR, DLGAP5, LARS1, ANXA3, POSTN, RCN2, SGO2, SNN, APOBEC3B, CAVIN1, ZNF789, SLC2A1, NLRP6, LIF, TUBG1, DBF4, MLEC, LEF1, S100A11, ZFP36L2, PPP2R3A,
MICOS13, ZBTB12, POU4F1, RGS5, CKS2, DUOXA2, TDRD9, PTPRO, ANO6, ANXA8L1, HSPB6, DFFA, KRT18, FARP1, SLC16A9, ARB2A, OPCML, C6orf120, TMED2, MRPL24, CHST14, ATP1B1, ERCC6L, CCNB2, YWHAH,
DDIAS, COX6A2, OXTR, TMA7, REST, CTHRC1, MICAL1, IER3, POLR2E, CBS, H2AX, FERMT2, EVA1A, RHNO1, HSPB1, GLO1, DYNC1I1, NF2, MCM6, CLSTN2, PRICKLE1, SACS, COMMD4, PPP2R1A, TNFAIP1,
INHBA, MPL, GLIS2, LPGAT1, PSPN, COL4A2, DSEL, PPIL1, CACNA2D1, CHCHD6, RCSD1, TSEN15, ASAP1, TAF13, ZFHX4, NOX4, SGCA, RAB15, HDGFL3, ZNF516, ZNF367, BCOR, MN1, CDKN2C, NKX2-5,
TRIM2, IGFBP7, SLC2A6, CDCA7, KCTD10, RABGEF1, CDT1, SEPTIN11, SPTBN2, CLN8, PRKDC, FIBP, PVR, NFIB, NEDD9, CNN2, FAM228B, ADAMTS13, SOX14, MAN1A2, VWF, EPHB2, ARLN, MYO5A, ATL3,
LZIC, C6, SNRPD2, SSUH2, ZFYVE21, CORO1C, SNAP23, MCM4, RASL11A, FH, DRAP1, GALNT16, TMEM9B, RHOB, KMT5A, TTPAL, PLK1, BGN, SMIM11, MEIOC, DACT3, MAPKAP1, CKAP2L, PRSS33, RAD51AP1,
NUP107, VEZT, LRPAP1, TBL1XR1, TMEM14B, LIPI, TCEAL3, AHCY, RTL3, KRTAP9-8, NMD3, RFC3, DDAH2, HMGB3, GPLD1, PTMS, TEK, PCDH10, PLXDC2, SLC39A4, TSGA13, C8orf88, RPL22, PRMT3, CDK14,
MYL7, APPL2, CDH2, CDK6, CKAP2, ASAP2, CPXM1, TEDC1, IRGQ, CHAF1B, BRI3BP, FAABTP, MYADM, NDUFAF8, CIP2A, OSTM1, ZNF100, AP2B1, LMCD1, OGDHL, ARSB, COX6C, PRKCA, EGR1, ABCG4,
WDHD1, DIP2C, CDC45, RSU1, NEIL2, OR5P3, GFUS, FRAS1, GPX3, UEVLD, IQCF3, PKIB, RHOJ, TSLIG1, JPT2, CCDC38, HECW2, CORO1A, CYBRD1, METRNL, DIXDC1, YKT6, DNAJC10, EPCAM, CRYBB2,
KIF18B, ASPM, PBLD, GLIPR1, RACGAP1, PYCR1, FHDC1, DARS2, CLTA, MNS1, LSM4, SLC7A14, CPS1, ANP32B, ZBED2, SYNPO, TMEM97, TRAF3IP3, TMEM168, F2RL3, TRAPPC10, NRGN, CEMIP2, ORC1, VAPB,
SLC4A4, CPNE2, MPHOSPH6, BPY2, NRXN3, SEPTIN1, POLR2G, CXorf58, NABP1, CDKN3, TSPYL1, ADI1, CAPNS2, GPR176, UBE2G1, RPL39L, FTSJ1, RPS19BP1, NFIX, TNNT1, SERTAD2, FOXD4, LCN1, GLIPR2, ZNF703,
SNRPA, SH3RF2, FUOM, VWA5B1, ATRN, HACD1, TLNRD1, C22orf42, CCR4, MEGF6, PREPL, SNF8, KIF4A, SLC20A2, CETN2, ERFE, RALB, B3GALT2, FAP, RPL14, CDK15, PIMREG, CLTCL1, MYBL1, XYLB,
DDX51, APMAP, DNAJB5, SNAPC5, KRT80, MRPS17, PIK3CD, CENPF, SAR1B, ELOVL2, CAPZB, JPH2, SH3RF1, PKMYT1, PHF7, PINK1, EIF3H, ENPP4, CDKN1C, MRPS7, NPPB, SUSD4, TP53INP2, ATAD2, KRT8,
KIF15, RFLNB, ASL, PRADC1, GSTZ1, TEAD3, GNA12, NRSN1, FAM220A, CEP78, PHYH, SLIT3, ITGAV, PHGDH, ACOX3, KAT7, COX7C, NCAPG2, ZMAT3, LPP, CD83, CITED2, MRAS, SERPINE1, GJA10,
CYTH3, DCHS2, CORO6, MAP1LC3B, CTH, RPL35A, CTSD, CCDC124, EIF4EBP2, SH3BGRL, RPL10L, FIRRM, ATP8A2, ZCRB1, INTU, ATP5F1B, ZNF93, PDE1C, CDK2AP2, KRT7, DYNC2I2, TIPE1, OST4, VTI1A, PM20D2,
NGF, KIFC1, CKS1B, SVIP, PABPC3, H2AZ1, THBS1, CSPG5, GFRA1, ATP5MC1, UGT2B28, GPRC5A, MYO1C, OXT, ARHGAP4, CENPM, CYS1, SEMA5A, AZIN1, COA8, ACADSB, SERTAD4, PLGRKT, GJB2, CATSPER1,
EME1, NHSL3, CCDC121, CPAP, UBR7, CRIM1, CTSW, MIMS2, TMPO, GML, RAB3IL1, TREML1, CCER1, SCOC, FUS, STK38L, COMMD1, MYL6, LATS2, RBPMS2, DPH5, CACNA1C, P2RX1, PRR11, CCDC70,
TUBB6, GLOD4, HOXB13, EBF4, HYAL1, PSAT1, SLC38A1, DCD, MYO1A, PDGFB, C8orf33, PMCH, TOMM5, CD99L2, FCF1, VRK1, RTKN2, ACTA2, BPIFB4, PSENEN, SUSD5, PRPS2, NDUFS6, SPC24, PTAR1,
SELE, SCARF2, BMAL2, NRARP, SLC6A5, ARHGAP31, SERINC3, DDX20, FMN1, CENPI, SPECC1, TOMM34, RHOBTB1, RNF180, HABP4, GSTT2, QKI, NPR3, PRELID1, RRM2, FBLIM1, TMEM170B, PXDC1, GKN1, DPM3,
HSD17B14, COL8A1, ATP2A2, UBE2N, GAS1, HTR1D, ENTREP2, WWC1, NDUFB3, ZC3H6, EGR2, TMEM121, ANP32E, LINC01561, MARCKS, COL22A1, MYO5C, SHMT2, CEP55, PFN1, FILIP1L, SERINC5, EBF1, LSM14A, PDAP1,
MTR, PFAS, BCAS4, RPL3, CFAP46, PDE5A, WNK4, CHTF18, FBLN5, ADGRA2, RYR1, BORA, CBFB, ARHGAP19, MYLK, ARL4A, LBX1, FSTL1, CHML, NEMP2, PHKB, SRD5A3, SETD7, RIOX2, IPO7,
CEP135, DNAJB6, COX20, DRC12, SMARCC1, RIPPLY3, MTPN, OLFML2A, CCNB1, TUBB3, TM6SF1, SAMD4A, PROK1, ZBED11, SIRAL2, SYT12, MSC-AS1, KLHL23, GINS2, TYMS, TIMM13, FBXL13, CCBE1, PAK2, NUDT15,
BLM, FOXM1, EFEMP1, MLF1, GET1, ATP6AP2, GMNC, GPAM, ALDH6A1, TNS1, MCM7, ACTR10, CHAF1A, EZH2, NEIL3, KIF14, LRRC4B, TWSG1, RAD1, IQGAP3, OXCT1, ZNF124, ZNF670, USP13, MRPL51,
TRAIP, PTTG1IP, CRACR2B, SHCBP1, PIK3IP1, RPS5, LSM3, VAMP7, ASB1, RBPMS, TGIF2LY, COPS7A, HSF2BP, UGDH, FKBP1A, KNSTRN, MSC, ARPIN, ZNF503, ZWILCH, POLA1, APBA1, GLYCTK, TMEM47, CMC2,
BTBD7, TFF2, TMEM200C, KCNMB4, QTMAN, EEF1A2, ADCY5, TUBB2B, TFRC, NQO1, KRT86, SRSF1, HRCT1, ATP5MJ, GMFB, ITIH3, IFITM10, GAPDHS, PPP1R3C, ARF5, C1QB, SMIM20, ANKLE2, ABCC8, KLHL13,
MT1G, HMG20B, CCDC81, ZKSCAN1, EFEMP2, FKBP9, ITGB3, SSC5D, NAA38, CDC25C, RARB, DIAPH3, CCDC150, RAP2C, VASP, TPM2, DHFR, H3-3A, ORMDL3, CBX5, FANCD2, C12orf57, FBXL7, ZBED1, COX4I2,
SPA17, SHROOM3, GAN, HELLS, NEGR1, CSH1, FER, IARS1, MYBPH, COQ3, TOP2A, CFL1, CCDC18, DDAH1, FLI1, MYBL2, POLD4, NFYA, GHR, PODN, CHRM2, TDG, SYDE2, MYEF2, IFNA17,
ILF2, PRUNE2, ZDHHC3, KNL1, KIF17, ABRACL, NUTF2, GSKIP, ASPNAT, CKLF, PF4, ALDH1B1, ACO1, LZTS3, NUAK1, CFAP58, POC1A, COPS9, SIGLEC5, SMIM30, MFGE8, TBL1X, SLC66A3, JAZF1, STX12,
BCAT1, NIPAL4, SLCO6A1, PABPC4, AURKB, A1BG, CENPK, TIGD6, RMDN1, GALNT10, SIM2, DOCK2, DACT1, TESC, TMEM256, DIO2, CFC1B, ABITRAM, SERAC1, EIF2S3, HINT3, EIF4B, ATAD5, SSR1, PTPRF,
ELK4, CLIC4, CDCA5, ACKR3, SPC25, NOTCH2NLA, SNX30, SMC5, HJURP, MYLK2, TMEM98, RBP7, MXD3, TCTA, PTPN14, BNIP3L, NKX1-1, LRRCC1, RASD2, HK2, SPSB2, NCAPD3, HSPG2, SOX11, PARVB,
NIT2, TTLL2, NOBOX, GLTP, LBH, MYC, FOXS1, ALDH5A1, DOLPP1, COX8A, C9orf40, ACTN1, NME4, FSCN1, GLIS1, BCAT2, GSC, STIL, TIMM21, NDST1, NACAD, SPPL2A, TGFB2, TEX46, PET100,
EGR3, KRABD2, PHLDB2, FADS3, DCTN3, MED11, MT-ATP6, ARL5C, RUSC2, CDC20, PAWR, LPCAT2, EMB, POLD2, FRMPD1, PRC1, CLEC4F, ALYREF, NFKBIE, NTM, TNS4, TCF7L2, RCN1, VBP1, SNX18,
E2F3, MT1M, MYADML2, ZPBP, TENM2, KATNAL1, STK17B, SHC2, HDDC3, DPYSL3, SOAT2, ZFP69B, CLDN11, TUBB2A, EIF3L, ARL6IP6, NTN4, CDC42EP3, CUX1, MEX3B, CCNA2, SLC25A10, TPM1, DCK, AMMECR1L,
AGO1, MYH9, XYLT1, APBA2, PTPN11, EOGT, CS, ELAPOR1, BICD2, ZBTB34, GPT2, SDR16C5, KLHL15, ACOT7, ROR1, MTMR2, ADAM12, RASSF3, HAUS2, ZYX, CHMP2A, ACSF2, GIP, ABLIM1, CBY2,
TUBA1A, CCNE2, TTK, CCNF, DMAC1, CENPW, COMMD3, INHBC, GTSF1L, COPZ2, EEF1AKMT2, IDH2, TGFB1I1, NOLC1, ITK, C5orf24, DNAH17, HTR1B, DPY19L3, ZNF469, KLHL27, EXOSC6, E2F8, LTBP2, PICALM,
MAD2L1, DSTN, H3C1, CD24, MANBAL, KRT81, CPN2, TRPC4, PPDPF, HMGB1, CDCA7L, FITM2, EVI5, CSN3, MIB1, LRRC23, ETV2, SLC17A6, GRM1, RPA3, GSTP1, BBOF1, FOXO3, ST6GAL2, CNIH2,
PFKFB2, CERK, PKP2, PTRHD1, DBI, KCTD11, TSLIG3B, IGF1R, SSPN, ADIG, ITGA11, RHOD, XIRP1, PLEKHG2, MB21D2, MCM2, ENC1, WNT7A, CFL2, RPS6, YBX1, PDLIM3, ODC1, DNAJC9, ASRGL1,
PCK2, BIN2, COL18A1, ELOB, POLR2J, RRP7A, EIF5A, HMGN2, NRAP, PDE6A, ZNF25, COL12A1, RASSF7, BUB1, LRRC17, MPND, HNRNPA0, CYP4F8, WTIP, NUF2, ZSWIM7, MITF, C12orf75, ZNF106, RGS9,
IPO5, GARRE1, SLC66A1LP, KCNG2, C5, ACTB, EIF3I, GPR84, NUSAP1, TROAP, PANX1, COX7A2L, CST6, HYI, FEM1B, ZNF117, KIF1C, DBN1, HSPB7, SGTB, DSC1, C1orf115, CPSF6, LAGE3, SAPCD2,
MB, UBE2C, HERPUD2, CAMK4, LARP1B, MORN5, PROS1, POLR1G, MEF2A, SF3B5, RBP1, CALU, CPLX3, EEF2, MGLL, MC4R, RBM24, IL17D, FAM168B, SMS, BDNF, CEBPG, ATP5PF, WSB2, KIF20A,
PRKAR2A, TAS2R4, FEN1, OR8B8, SDHC, TLN2, STK3, NKX6-1, BACE2, ERBIN, ARMC1, VOPP1, KLHL7, LOXL1, UGT1A1, CENPA, MT1E, BARX2, NOTCH2, VKORC1L1, POP5, TPX2, EFNA2, JPT1, ARHGAP11A,
GPCPD1, NUCKS1, FTL, NCAPG, EIF3J, NACC2, EIF3F, GRK6, TBC1D16, LYSMD4, KRTAP17-1, GGCT, UMODL1-AS1, RHOQ, AKT3, TSPAN2, CCSAP, CCNG2, TRAK2, RIMS1, ATP13A2, CYCS, ZDHHC2, SDC3, RBM3,
PEA15, PSMC3, WARS2, CMTM3, TUBA1B, RAB40B, KLHDC8B, HLCS, TMEM190, LINC01465, GABPB2, ZNF354A, ACTC1, DERA, MTURN, CDCA8, ME1, RSPO4, GDF11, FOS, C16orf89, CCDC89, TEX51, MEX3D, CD244,
ETHE1, LRRC37A2, DTL, S100A2, RIOX1, SPIN4, RANBP1, IDNK, TRIM62, WDR4, ZWINT, LRRC57, LRRC8A, MAMDC2, FANCG, ZFP62, PYGO1, ARRDC4, FHL3, UCN3, GAS2L3, NREP, YPEL1, ARF3, ZXDA,
EXO1, IL32, GNG12, MAP3K20, DYNC1I2, C2orf76, SFT2D2, DCTN5, POLR1E, PDLIM2, SIMC1, PDLIM7, MSN, ELOA2, HDLBP, SMIM43, RAC3, SWI5, LUZP1, STYXL2, RBMX2, TIPRL, CDCA3, SCGB2B2, MAP3K7CL,
CCDC167, OIP5, FAM217B, POLQ, MTHFD2, CRISPLD2, BNC1, LSM7, HMGB2, KRT10, WNT9A, FAM170B, TGFBI, NSMCE3, MT2A, TMEM167A, DCLK2, MCU, ZNF275, ACAT2, USE1, WNT5B, CCND1, PRRT2, LETM2,
ACTN4, FAM107B, SMAD5, CSNK2A2, LYRM7, FGF20, CCDC116, DIP2C-AS1, HDHD2, SLC26A2, GRIK3, KHDRBS1, EHHADH, GPX4, CENPE, ZNF354C, CTPS1, ZNF850, TLN1, COL4A3, ELMOD2, LSR, TMEM161B, C1QA, ZNF669,
CDK2, RAB22A, MDFIC, NTF3, ERF, MYH10, KLF10, RPL8, CD2, CENPN, YWHAZ, HIGD1A, DCTN1, SRSF3, ZNF519, ILK, RNF115, ECT2, ALOX5AP, CCDC80, RBM38, SEC14L2, KNTC1, AGO2, MSTO1,
MCM10, MORN2, CMPK1, GCG, TULP4, ARSJ, MND1, ARHGAP39, TEX261, KIF11, FANCI, USP46, PRELID3A, SPIDR, IGFBPL1, PHTF2, CBX1, GFOD1, WFDC3, CAB39L, MGAT5, MICOS10, AMIGO2, MMAB, HAND1,
TK1, TXNDC16, DEPDC1B, SARS1, EXPH5, METTL2B, ARID5B, APOM, AMHR2, FANK1, UBE4B, ITGBL1, THY1, MRPL48, TTC7B, RPS3, ARHGEF10, GPSM2, DNAH5, ARPC5, RNASEH2A, PERP, USP43, KIF22, MT1F,
ZNF281, RAB11FIP1, C1QTNF12, MT-CO2, RDM1, PAX6, FSCN2, CAV2, FLNA, SNRPF, RPLP0, NSUN7, MAGI1, G3BP2, PDGFA, TNS3, KLF2, PSPH, PPP1R14B, LMOD1, AIMP2, TEAD1, PCDHB16, GRIN3B, GAB2,
GPATCH11, CDC42, DLG1, GPR137B, ZNF300, VMP1, FABP6, AKR7A2, PRSS12, CCDC185, GXYLT2, RFC4, NRAS, ANAPC15, DSC3, PTPRR, DDX39A, SORBS2, PRMT6, SHOX, AFG2A, AJUBA, SLC25A3, EGFR, NAP1L1,
LIMS2, CAPN12, FTHL17, SPAG5, GJC1, CCDC34, TCEAL4, API5, MYOZ1, LTBP3, VAMP3, DGKH, BEST2, TET1, TACC1, NCAPH, ASMTL, C17orf58, CCN1, HERPUD1, RPS25, BUB1B, OSBPL10, NLRP13, KIF1B,
MRPS10, TEAD4, ETS1, NCF2, COL6A3, UBE2S, EMC1, ARHGDIA, NCBP2, KLHL36, TMEM14C, ACACA, SRF, ARHGEF17, RIPOR1, NXF3, MCM8, MEGF8, PCBD2, PALLD, LIMS1, FANCB, ADAMTS15, AMOT, DDR2,
TMEM117, IMMP1L, RMND5A, PYROXD1, CEP128, EPDR1, GADD45B, ALG14, PLCB4, TAF10, SLC19A2, PBXIP1, INHBB, UGGT1, NUBPL, PTPDC1, RPL26L1, RAB3B, KIF23, SLC47A2, PRMT9, SKIL, PIGK, UNC5B, SUMF1,
TMEM26, ARPP19, CDC42EP5, SSH3, FAM20B, TCP11L1, HAUS8, STON2, OBSCN-AS1, MICAL2, GADD45A, NNMT, ACTA1, CRNN, TOP2B, NFATC2, ALPK2, DPEP3, BEAN1, TGOLN2, RAB32, ASF1B, SLC48A1, NEK2, GINS4,
TMEM95, PHF6, PBK, RBMS1, HS3ST3A1, SLC46A3, EMP2, MEGF9, CRK, MKI67, HSD17B2, BLOC1S6, CCDC190, RIBC2, PXDN, KIF26B, HINT1, FAM241B, ACTR3, TUBB4B, ACTR1A, NEXN, COPZ1, PSRC1, CCDC15,
RECQL, SNX6, ADD2, KDM1B, HADH, RUVBL1, PATJ, SFPQ, FOSB, INIP, VASH2, UHRF1, UBE2H, GCAT, PRKAB2, RELN, NANS, SPOCD1, ATRX, ARHGEF5, FANCA, EFCAB11, PARP1, CAAP1, HHIP,
MIS18A, FNBP1L, CRYL1, PNPLA5, HACD2, PTPN21, NLN, YWHAE, PRIM1, EXTL1, CDC42EP1, ARSD, CDC6, MYL12A, ERCC8, TMEM181, ZNF846, RAD51, PMEPA1, ST13, PLEKHO1, ZG16B, MRPL33, TPD52L1, PCDH11X,
ACTR2, ESYT1, MT1H, PAGE4, SPRING1, JDP2, MARCKSL1, EXT1, CCNDBP1, HOOK3, CENPQ, DLEU1, CCDC85A, GLS, CHRM5, GOPC, MAPRE1, UQCRB, TUFT1, C5orf46, ACTL9, CCIN, NID1, DPEP2, TAS2R39,
EXD3, SGPL1, SGK1, WDR76, DOCK1, NEURL1B, ERRFI1, GCSH, OAZ2, TIMM8A, REXO5, DLC1, TRIM59, YES1, C18orf54, ANAPC11, ZNF736, NPAS4, MSRB3, VCL, ARL6IP1, SLC1A4, SLC7A1, ZNF681, SDC2,
MSH3, SKA1, KIF2C, MRC2, ZNF561-AS1, BICC1, RNPEP, TTLL10, COL1A1, DCPS, BRIP1, SYNC, SYCN

Targets supported by Microarrays, PAR-CLIP (15):
AK4 AURKA HMCN1 USP31 HNRNPAB RPA1 FAT1 BIRC5 MECP2 HIVEP1 NARS1 RNF41 SACK1D COL8A2 SRSF6

Targets supported by PAR-CLIP (53):
SENP2, U2AF2, SNX11, NR1D2, NUP58, ARID1A, GNA13, ID4, MPPED2, LMBRD2, DNAJA1, IER3IP1, PDPR, BCL6, SLC38A2, CANX, NSD1, RBM25, MATR3, PKN2, COL4A5, LARGE1, POLE3, RPL18, ATP1B4,
RPL27A, TOMM7, GOLT1B, PAQR4, E2F1, ENSG00000248751, XYLT2, TSPYL2, NUP37, HNRNPH1, CCDC142, CD276, CD200R1, TRAPPC5, SURF1, UNG, RAN, AQP4, RBM33, IGF2BP1, CEP97, KBTBD6, TNRC6C, TSSK2, ZNF652,
SH3BGRL2, HNRNPA2B1, UFSP2
